# LINC02431

Organism: Homo sapiens
Source: Enrichr library lncHUB lncRNA Co-Expression
Set type: genes whose expression correlates most with the named gene across public RNA-seq samples
Resource: https://amp.pharm.mssm.edu/lnchub/

Genes (100):
- CTAG1A (cancer/testis antigen 1A)
- STPG2 (sperm tail PG-rich repeat containing 2)
- PIK3C2G (phosphatidylinositol-4-phosphate 3-kinase catalytic subunit type 2 gamma)
- VBP1 (VHL binding protein 1)
- GJA9 (gap junction protein alpha 9)
- EMD (emerin)
- ADAM32 (ADAM metallopeptidase domain 32)
- OR1B1 (olfactory receptor family 1 subfamily B member 1)
- YAF2 (YY1 associated factor 2)
- NSDHL (NAD(P) dependent 3-beta-hydroxysteroid dehydrogenase NSDHL)
- REDIC1 (regulator of DNA class I crossover intermediates 1)
- ZBTB20 (zinc finger and BTB domain containing 20)
- OR1L4 (olfactory receptor family 1 subfamily L member 4)
- MAN2A1 (mannosidase alpha class 2A member 1)
- DGKI (diacylglycerol kinase iota)
- LRRC9 (leucine rich repeat containing 9)
- PPARGC1A (PPARG coactivator 1 alpha)
- GPRIN3 (GPRIN family member 3)
- SLC5A3 (solute carrier family 5 member 3)
- ZNF91 (zinc finger protein 91)
- SLC16A7 (solute carrier family 16 member 7)
- CCDC144A (coiled-coil domain containing 144A)
- BRCC3 (BRCA1/BRCA2-containing complex subunit 3)
- SLC38A9 (solute carrier family 38 member 9)
- TREX2 (three prime repair exonuclease 2)
- TAS2R30 (taste 2 receptor member 30)
- PDE4D (phosphodiesterase 4D)
- HS6ST3 (heparan sulfate 6-O-sulfotransferase 3)
- TEX12 (testis expressed 12)
- NAA10 (N-alpha-acetyltransferase 10, NatA catalytic subunit)
- MINDY2 (MINDY lysine 48 deubiquitinase 2)
- ELOA3DP (elongin A3 family member D, pseudogene)
- CDH7 (cadherin 7)
- SNX13 (sorting nexin 13)
- PPM1L (protein phosphatase, Mg2+/Mn2+ dependent 1L)
- ZDHHC23 (zDHHC palmitoyltransferase 23)
- HAUS7 (HAUS augmin like complex subunit 7)
- LIN7A (lin-7 cell polarity scaffold A)
- F8A2 (coagulation factor VIII associated 2)
- WDR74 (WD repeat domain 74)
- ZYG11B (zyg-11 family member B, cell cycle regulator)
- CTAG1B (cancer/testis antigen 1B)
- FAM24A (family with sequence similarity 24 member A)
- TMEM33 (transmembrane protein 33)
- F8A3 (coagulation factor VIII associated 3)
- ABCA5 (ATP binding cassette subfamily A member 5)
- MAGEA8 (MAGE family member A8)
- PLCZ1 (phospholipase C zeta 1)
- UNC13C (unc-13 homolog C)
- OR1N2 (olfactory receptor family 1 subfamily N member 2)
- FAM50A (family with sequence similarity 50 member A)
- PICALM (phosphatidylinositol binding clathrin assembly protein)
- ZNF728 (zinc finger protein 728)
- VMA21 (vacuolar ATPase assembly factor VMA21)
- CCNQ (cyclin Q)
- AP5M1 (adaptor related protein complex 5 subunit mu 1)
- ZNF493 (zinc finger protein 493)
- SPMIP2 (sperm microtubule inner protein 2)
- LRRC69 (leucine rich repeat containing 69)
- MOB1B (MOB kinase activator 1B)
- CNTNAP5 (contactin associated protein family member 5)
- PNMA5 (PNMA family member 5)
- CLNK (cytokine dependent hematopoietic cell linker)
- IL5 (interleukin 5)
- ELOA3BP (elongin A3 family member B, pseudogene)
- TAS2R13 (taste 2 receptor member 13)
- NFAT5 (nuclear factor of activated T cells 5)
- ELOA2 (elongin A2)
- RNF152 (ring finger protein 152)
- ZNF208 (zinc finger protein 208)
- IDH3G (isocitrate dehydrogenase (NAD(+)) 3 non-catalytic subunit gamma)
- MAGEA9B (MAGE family member A9B)
- MAGEA9 (MAGE family member A9)
- THSD7A (thrombospondin type 1 domain containing 7A)
- INPP4B (inositol polyphosphate-4-phosphatase type II B)
- ACSS3 (acyl-CoA synthetase short chain family member 3)
- TRMT9B (tRNA methyltransferase 9B (putative))
- UBE2Q2P16 (UBE2Q2 pseudogene 16)
- IL33 (interleukin 33)
- ZNF99 (zinc finger protein 99)
- EXPH5 (exophilin 5)
- OR1L8 (olfactory receptor family 1 subfamily L member 8)
- UBL4A (ubiquitin like 4A)
- BCAP31 (B cell receptor associated protein 31)
- KLHDC7B (kelch domain containing 7B)
- TMEM65 (transmembrane protein 65)
- ERP27 (endoplasmic reticulum protein 27)
- CR1L (complement C3b/C4b receptor 1 like)
- TAFAZZIN (tafazzin, phospholipid-lysophospholipid transacylase)
- LAGE3 (L antigen family member 3)
- ZNF431 (zinc finger protein 431)
- CUL5 (cullin 5)
- AQP3 (aquaporin 3 (Gill blood group))
- F8A1 (coagulation factor VIII associated 1)
- SYT10 (synaptotagmin 10)
- ATP6V1A (ATPase H+ transporting V1 subunit A)
- ATP6V0D2 (ATPase H+ transporting V0 subunit d2)
- MSH4 (mutS homolog 4)
- KIAA1328 (KIAA1328)
- DKC1 (dyskerin pseudouridine synthase 1)
